Organism: Homo sapiens
Source: GenCC gene-disease validity submissions

Genes (1):
- SLC37A4 (solute carrier family 37 member 4): strong (autosomal recessive, Genomics England PanelApp); strong (autosomal recessive, Labcorp Genetics (formerly Invitae)) PMID:9758626 PMID:10940311; strong (autosomal recessive, PanelApp Australia) PMID:9675154 PMID:9758626; definitive (autosomal recessive, G2P) PMID:9428641 PMID:9758626; 1 more

Disease: glycogen storage disease Ib
Identifier: MONDO:0009288
